Nr2e3 (nuclear receptor subfamily 2, group E, member 3)
Mus musculus, TFLink, small- and large-scale evidence

Targets (1):
Rho
